Organism: Homo sapiens
Source: miEAA, NPInter mature

microRNAs (77):
hsa-miR-126-3p, hsa-miR-15a-3p, hsa-miR-381-3p, hsa-miR-561-3p, hsa-miR-885-3p, hsa-miR-487a-3p, hsa-miR-361-3p, hsa-miR-548k, hsa-miR-497-3p, hsa-miR-605-5p, hsa-miR-3136-5p, hsa-miR-9-3p, hsa-miR-629-3p, hsa-miR-345-5p, hsa-miR-1231, hsa-miR-374b-3p, hsa-miR-548v, hsa-miR-369-3p, hsa-miR-6838-5p, hsa-miR-485-3p, hsa-miR-34b-3p, hsa-miR-300, hsa-miR-135b-3p, hsa-miR-152-3p, hsa-miR-603,
hsa-miR-148b-3p, hsa-miR-632, hsa-miR-525-3p, hsa-miR-3151-5p, hsa-miR-509-3p, hsa-miR-154-3p, hsa-miR-34c-3p, hsa-miR-144-3p, hsa-miR-346, hsa-miR-548f-3p, hsa-miR-135a-5p, hsa-miR-4253, hsa-miR-563, hsa-miR-302d-3p, hsa-miR-221-3p, hsa-miR-1272, hsa-miR-548e-3p, hsa-miR-888-3p, hsa-miR-26a-1-3p, hsa-miR-582-3p, hsa-miR-374a-3p, hsa-miR-139-3p, hsa-miR-382-3p, hsa-miR-1827, hsa-miR-4288,
hsa-miR-223-3p, hsa-miR-424-3p, hsa-miR-205-3p, hsa-miR-26a-2-3p, hsa-miR-520a-3p, hsa-miR-148a-3p, hsa-miR-626, hsa-miR-499a-3p, hsa-miR-3171, hsa-miR-30c-2-3p, hsa-miR-548a-3p, hsa-miR-222-3p, hsa-miR-1283, hsa-miR-15b-3p, hsa-miR-136-3p, hsa-miR-187-3p, hsa-miR-323b-3p, hsa-miR-519e-3p, hsa-miR-515-3p, hsa-miR-380-3p, hsa-miR-30c-1-3p, hsa-miR-16-1-3p, hsa-miR-654-3p, hsa-miR-4297, hsa-miR-450b-3p,
hsa-miR-195-3p, hsa-miR-302b-3p

microRNA set: NHLRC2
